Transcription factor: ZNF431 (zinc finger protein 431)
Species: Homo sapiens
Database: DoRothEA, low-confidence levels D and E
Confidence scale: A (highest, curated) to E (lowest, predicted from motifs or co-expression)

Confidence E, negative mode of regulation (324):
SOS1 REPS1 MDM2 ARHGAP27 TAS2R20 PRP4K BRWD1 YWHAH ARAP2 NKTR ZNF430 ZCCHC8 USP48 MTF2 ZBTB25 RECQL5 ZNF808 SRSF5 PRKX DCP2 NAPB ZNF121 SASS6 KATNBL1 TBX6
ODF2L HMBOX1 ZNF26 OCLN TTLL3 ZFYVE16 TUT7 RUFY3 KLF8 RFX3 MARK3 EPM2AIP1 PUS10 ETNK1 MON2 ZNF91 SULT1B1 TPRG1 DMTF1 CTDSPL2 ZNF700 ZNF738 PAN3 WDR33 RASEF
STX16 ZNF678 U2SURP SLC22A15 MBOAT2 GLMN ANAPC4 ZNF345 ATP6V1C2 ATG12 ANKRD26 KIN KNTC1 ZC3H11A LRIG2 ZNF675 PNISR ZNF605 ZNF254 MSANTD2 ZNF182 TET2 GAN ZNF264 ZNF100
E2F5 ZDHHC13 DUOX1 REV1 SETD4 ALS2CL FAR1 TOP6BL POGZ EPG5 CCDC66 MARCHF5 METTL4 PARD6B NPHP3 CENPC USP49 GRAMD1C ZBED5 ATAD2B INO80D RBL1 SPDYE5 KRABD5 TMEM65
ZYG11A AGAP4 TEC POLR2J3 GABRE DDX17 PIGT CEP135 MSS51 ORC6 ZNF43 TASOR CDC16 RBM39 MRE11 S100PBP ZNF546 RBM48 ZBTB5 SRGAP1 TTC39B ZNF117 ZNF207 TAS2R5 PPP1R13L
LCOR PCMTD2 ALG10B SLC9A4 ASB3 ATM TAB3 OFD1 WDR1 ELK4 ABCD4 MED23 MBTD1 GPBP1L1 ZNF518A ZNF681 TYW5 TIA1 ZNF493 TTC17 N4BP2L2 ZNF714 ERCC6 ZNF655 CEPT1
ZNRF1 ZMYM6 RBM41 CNOT6L ZNF141 ARRDC1 CLEC2D ZNF638 ZNF107 EXPH5 LRRC37B PRPF39 ZNF354B NHLRC2 PROX2 INTS6L ARGLU1 CXorf38 FAM135A MALT1 DCAF17 BAIAP2L1 ZMYM1 SMIM5 AP3M2
THOC1 CASP2 CACNB4 UBN2 ARHGAP32 HERC4 EXOC1 TBC1D3B LRCH3 THOC2 ZNF611 CCNL2 COA1 ZNF680 TRA2A TMEM260 ZNF721 GGA2 ZNF292 TBC1D10A NPIPA1 ZNF726 VSIG10 CDAN1 NFE2L3
TRAPPC2 KAZN H4C16 LIPH ATXN3 NAA16 ZNF621 FANK1 JMJD7-PLA2G4B CDH26 ZBTB8B ZNF224 SERINC5 RBM26 PTCD3 SLC12A6 METTL17 RBM5 TSC1 RC3H1 MPZL3 SLX4IP AGO3 DGKA ZNF814
ZNF674 HACE1 AP1G2 PAXBP1 RGS12 PWWP2A IKZF5 FBXW7 IKZF2 GLS CNEP1R1 OPHN1 OSBPL2 ZNF320 CLDND1 VPS36 C12orf56 POLG2 RPAIN KPNA5 FAM111A LEAP2 MTRF1 CEP43 B4GALT4
SH3YL1 MAP3K4 XPNPEP3 MRRF SFXN1 RPS6KB1 KHDC4 ABLIM1 RALGPS2 MNMIP1 ZFYVE26 ZNF562 ZNF587 ZNF841 CCNT2 REEP4 KLRD1 FNBP1L ZNF793 CYP3A5 ZNF283 ZNF326 ANGEL2 CRAMP1 GOLGA6L9
PHF6 SS18L1 HYCC2 RPAP2 EED TMEM41B RASA2 COPS7B SYCP2 CELF1 HAUS3 METTL3 CRLF3 LUC7L ZC3H8 ARL6IP6 SEMA4D MDM4 ZNF708 LATS1 ZNF506 VARS2 DNA2 YOD1 CCNA2
ZNF90 TTC14 UBXN7 DCLRE1C TRMT13 EXOSC8 HINFP FRMD4B CDK13 CEP290 DENND2C HNRNPH1 TUT4 EPB41L4A ZKSCAN1 ALG13 CCAR1 ZDHHC21 IP6K2 TIAL1 ARK2N G2E3 TCHP ANKRD13D
